Gene set: MMP1
Species: Homo sapiens
Database: Harmonizome dataset MSigDB Cancer Gene Co-expression Modules
Description: matrix metallopeptidase 1. Proteins of the matrix metalloproteinase (MMP) family are involved in the breakdown of extracellular matrix in normal physiological processes, such as embryonic development, reproduction, and tissue remodeling, as well as in disease processes, such as arthritis and metastasis. Most MMP's are secreted as inactive proproteins which are activated when cleaved by extracellular proteinases. This gene encodes a secreted enzyme which breaks down the interstitial collagens, types I, II, and III. The gene is part of a cluster of MMP genes which localize to chromosome 11q22.3. Alternative splicing results in multiple transcript variants.[provided by RefSeq, Mar 2009] (NCBI Entrez Gene Database, 4312)
Link: http://www.broadinstitute.org/gsea/msigdb/cards/GNF2_MMP1
Set type: co-expressed gene
Association: gene-gene associations by co-expression of genes across collections of microarray samples
Measurement: gene expression by microarray or RNA-seq

Genes (32):
B4GALT1, CALU, CCL2, CCL7, CDH2, CEMIP, CSF3, CXCL1, CXCL3, CXCL5, CXCL6, FBN1, GFPT2, GREM1, IL1B, IL6, KDELR3, LOXL1, LOXL2, LRRC17, MMP1, PLOD1, PLOD2, PTGS1, PTX3,
PXDN, RAI14, SERPINE1, SERPINH1, THBS2, TNFAIP6, TWSG1
